Phenotype: embryo osmotic integrity defective early emb
Species: Caenorhabditis elegans
Database: WormBase phenotype annotations
Description: Variations in the ability of an embryo to maintain osmotic balance. In C.elegans this can result in an embryo filling the egg shell and lysing.
Identifier: WBPhenotype:0000365
Parent terms: is a egg integrity defective early emb

Genes whose perturbation gives this phenotype (134):
- agef-1 (SEC7 domain-containing protein): (RNAi) WBPaper00025054
- algn-2 (Alpha-1,3/1,6-mannosyltransferase ALG2): (RNAi) WBPaper00025054
- apc-1 (Anaphase-promoting complex subunit 1): (RNAi) WBPaper00025054
- apc-2 (Anaphase-promoting complex subunit 2): (RNAi) WBPaper00025054
- arf-1 (ADP-ribosylation factor 1-like 2): (RNAi) WBPaper00025054
- arp-11 (Actin-related protein 10): (RNAi) WBPaper00025054
- atp-3 (Oligomycin sensitivity conferral protein): (RNAi) WBPaper00025054
- atx-2 (Ataxin-2 homolog;Sm domain-containing protein): (RNAi) WBPaper00025054
- B0280.17 (K Homology domain-containing protein): (RNAi) WBPaper00025054
- C07H6.10 (ncRNA): (RNAi) WBPaper00025054
- C14B9.15 (ncRNA): (RNAi) WBPaper00025054
- C36A4.4 (putative UDP-N-acetylglucosamine pyrophosphorylase): (RNAi) WBPaper00025054
- C47G2.3 (Mitochondrial import inner membrane translocase subunit tim-22): (RNAi) WBPaper00025054
- C49A9.9 (FHA domain-containing protein): (RNAi) WBPaper00025054
- cbd-1 (Chitin-binding domain protein cbd-1): (RNAi) WBPaper00025054
- ccf-1 (CCR4-NOT transcription complex subunit 7): (RNAi) WBPaper00025054
- cct-2 (T-complex protein 1 subunit beta): (RNAi) WBPaper00025054
- cct-5 (T-complex protein 1 subunit epsilon): (RNAi) WBPaper00025054
- cdc-42 (Cell division control protein 42 homolog): (RNAi) WBPaper00004654; (RNAi) WBPaper00004196
- cgh-1 (ATP-dependent RNA helicase cgh-1): (RNAi) WBPaper00025054; (RNAi) WBPaper00026922
- cogc-4 (Conserved oligomeric Golgi complex subunit 4): (RNAi) WBPaper00025054
- ctps-1 (CTP synthase): (RNAi) WBPaper00025054
- cyk-3 (Ubiquitin carboxyl-terminal hydrolase cyk-3): (RNAi) WBPaper00025054; (RNAi) WBPaper00005319
- cyp-31A2 (CYtochrome P450 family): (RNAi) WBPaper00025054; (RNAi) WBPaper00033072
- cyp-31A5 (CYtochrome P450 family): (RNAi) WBPaper00025054
- czw-1 (Centromere/kinetochore protein zw10 homolog): (RNAi) WBPaper00025054
- dad-1 (Dolichyl-diphosphooligosaccharide--protein glycosyltransferase subunit dad-1): (RNAi) WBPaper00025054
- dgtr-1 (Acyltransferase): (RNAi) WBPaper00025054
- dhc-3 (Dynein Heavy Chain): (RNAi) WBPaper00025054
- E02H9.3 (Peptidase M23): (RNAi) WBPaper00025054
- eef-2 (Elongation factor 2): (RNAi) WBPaper00025054
- egg-6 (Leucine-rich repeat-containing protein egg-6): (RNAi) WBPaper00025054
- eif-3.C (Eukaryotic translation initiation factor 3 subunit C): (RNAi) WBPaper00025054
- eif-3.I (Eukaryotic translation initiation factor 3 subunit I;Serine-threonine kinase receptor-associated protein): (RNAi) WBPaper00025054
- emb-1 (Anaphase-promoting complex subunit emb-1): (RNAi) WBPaper00025054
- emb-11: (allele) WB:WBVar00145353
- emb-12: (allele) WB:WBVar00145354
- emb-19: (allele) WB:WBVar00145362
- emb-20: (allele) WB:WBVar00145367
- emb-30 (Abnormal embryogenesis protein 30): (allele) WB:WBVar00145384
- emb-8 (NADPH--cytochrome P450 reductase): (allele) WB:WBVar00087774; (RNAi) WBPaper00025054; (RNAi) WBPaper00024324
- emc-2 (ER membrane protein complex subunit 2): (RNAi) WBPaper00025054
- erfa-1 (Eukaryotic peptide chain release factor subunit 1): (RNAi) WBPaper00025054
- F38A1.8 (SRP54-type proteins GTP-binding domain-containing protein): (RNAi) WBPaper00025054
- F45G2.8 (Mitochondrial import inner membrane translocase subunit tim-16): (RNAi) WBPaper00025054
- F49C12.12 (DUF1648 domain-containing protein;Ribonuclease kappa): (RNAi) WBPaper00025054
- fars-1 (phenylalanine--tRNA ligase): (RNAi) WBPaper00025054
- fasn-1 (Fatty acid synthase): (allele) WB:WBVar00145377; (RNAi) WBPaper00025054; (RNAi) WBPaper00024324
- fdps-1 (Farnesyl pyrophosphate synthase): (RNAi) WBPaper00025054
- fzy-1 (WD repeat-containing protein fzy-1): (RNAi) WBPaper00005095
- gfat-1 (glutamine--fructose-6-phosphate transaminase (isomerizing)): (RNAi) WBPaper00025054
- gfat-2 (glutamine--fructose-6-phosphate transaminase (isomerizing)): (RNAi) WBPaper00025054
- ggtb-1 (putative geranylgeranyl transferase type-2 subunit beta): (RNAi) WBPaper00025054
- gld-2 (Poly(A) RNA polymerase gld-2;polynucleotide adenylyltransferase): (RNAi) WBPaper00025054
- gna-2 (glucosamine-phosphate N-acetyltransferase): (allele) WBPaper00028588; (RNAi) WBPaper00025054
- H06I04.9 (ncRNA): (RNAi) WBPaper00025054
- hmgr-1 (3-hydroxy-3-methylglutaryl coenzyme A reductase): (RNAi) WBPaper00025054; (RNAi) WBPaper00024324
- hmgs-1 (Hydroxymethylglutaryl-CoA synthase): (RNAi) WBPaper00025054
- hsp-4 (Endoplasmic reticulum chaperone BiP homolog;Heat shock 70 kDa protein D): (RNAi) WBPaper00025054
- ifet-1 (Translational repressor ifet-1): (RNAi) WBPaper00025054
- ify-1 (Securin-like protein): (RNAi) WBPaper00025054
- imb-3 (Importin N-terminal domain-containing protein): (RNAi) WBPaper00004811
- K06H7.1 (uncharacterized protein): (RNAi) WBPaper00025054
- K10D2.5 (uncharacterized protein): (RNAi) WBPaper00025054
- let-711 (CCR4-NOT transcription complex subunit let-711): (RNAi) WBPaper00025054
- lin-45 (Raf homolog serine/threonine-protein kinase): (RNAi) WBPaper00025054
- linc-135 (ncRNA): (RNAi) WBPaper00025054
- lpin-1 (LNS2/PITP domain-containing protein): (RNAi) WBPaper00025054
- mek-2 (Dual specificity mitogen-activated protein kinase kinase mek-2): (RNAi) WBPaper00025054
- mig-22 (Chondroitin sulfate synthase mig-22): (RNAi) WBPaper00025054
- npp-20 (Protein SEC13 homolog): (RNAi) WBPaper00025054
- nud-1 (Nuclear migration protein nudC): (RNAi) WBPaper00025054
- oops-1 (OOcyte Partner of Spe-11 (oops-1)): (RNAi) WBPaper00025054
- ostb-1 (Dolichyl-diphosphooligosaccharide--protein glycosyltransferase 48 kDa subunit): (RNAi) WBPaper00025054
- ostd-1 (Dolichyl-diphosphooligosaccharide--protein glycosyltransferase subunit 2): (RNAi) WBPaper00025054
- pab-1 (Polyadenylate-binding protein): (RNAi) WBPaper00025054
- pars-1 (proline--tRNA ligase): (RNAi) WBPaper00025054
- perm-1 (Epimerase domain-containing protein): (RNAi) WBPaper00025054
- perm-2 (uncharacterized protein): (RNAi) WBPaper00025054
- perm-3 (ER membrane protein complex subunit 4): (RNAi) WBPaper00025054
- perm-5 (PERMeable eggshell): (RNAi) WBPaper00025054
- pgm-3 (Phosphoacetylglucosamine mutase): (RNAi) WBPaper00025054
- plk-1 (Serine/threonine-protein kinase plk-1): (RNAi) WBPaper00025054
- pod-1 (Coronin-7): (RNAi) WBPaper00025054
- pod-2 (acetyl-CoA carboxylase;biotin carboxylase): (RNAi) WBPaper00024324
- ptc-1 (Protein patched homolog 1;SSD domain-containing protein): (RNAi) WBPaper00025054
- ptr-2 (SSD domain-containing protein): (RNAi) WBPaper00025054
- puf-11 (PUM-HD domain-containing protein): (RNAi) WBPaper00025054
- puf-3 (PUM-HD domain-containing protein): (RNAi) WBPaper00025054
- R186.3 (ADP-ribosylation factor-related protein 1): (RNAi) WBPaper00025054
- R186.8 (39S ribosomal protein L33, mitochondrial): (RNAi) WBPaper00025054
- rab-11.1 (Ras-related protein rab-11.1): (RNAi) WBPaper00025054
- rab-6.1 (Ras-related protein rab-6.1): (allele) WBPaper00041559
- rack-1 (Small ribosomal subunit protein RACK1): (RNAi) WBPaper00034709
- ribo-1 (Dolichyl-diphosphooligosaccharide--protein glycosyltransferase subunit 1): (RNAi) WBPaper00025054
- rmd-1 (Regulator of microtubule dynamics protein 1): (RNAi) WBPaper00025054
- rme-2 (EGF-like domain-containing protein): (RNAi) WBPaper00025054
- rpl-10a (Large ribosomal subunit protein uL1): (RNAi) WBPaper00025054
- rpl-30 (Large ribosomal subunit protein eL30): (RNAi) WBPaper00025054
- rplp-0 (Large ribosomal subunit protein uL10): (RNAi) WBPaper00025054
- rps-16 (Small ribosomal subunit protein uS9): (RNAi) WBPaper00025054
- rps-27A (Ubiquitin-like protein 1): (RNAi) WBPaper00025054
- rsl-24D1 (putative ribosome biogenesis protein RLP24): (RNAi) WBPaper00025054
- sec-16A.1 (Protein transport protein sec-16A.1): (RNAi) WBPaper00025054
- sec-24.2 (uncharacterized protein): (RNAi) WBPaper00025054
- sep-1 (Separin homolog sep-1): (RNAi) WBPaper00025054
- smgl-1 (Neuroblastoma-amplified sequence): (RNAi) WBPaper00025054
- snap-1 (Alpha-soluble NSF attachment protein;C2H2-type domain-containing protein): (RNAi) WBPaper00025054
- snr-1 (Small nuclear ribonucleoprotein Sm D3): (RNAi) WBPaper00025054
- snr-7 (putative small nuclear ribonucleoprotein G): (RNAi) WBPaper00025054
- spcs-3 (Signal peptidase complex subunit 3): (RNAi) WBPaper00025054
- sqt-1 (Cuticle collagen sqt-1): (RNAi) WBPaper00025054
- sqv-4 (UDP-glucose 6-dehydrogenase): (RNAi) WBPaper00025054
- stt-3 (Dolichyl-diphosphooligosaccharide--protein glycosyltransferase subunit stt-3): (RNAi) WBPaper00025054
- syx-4 (Putative syntaxin-4): (RNAi) WBPaper00025054
- syx-5 (Putative syntaxin-5): (RNAi) WBPaper00025054
- T01C3.11 (Spore coat protein;uncharacterized protein): (RNAi) WBPaper00025054
- tfg-1 (Protein tfg-1): (RNAi) WBPaper00025054
- trcs-1 (Alpha/beta hydrolase fold-3 domain-containing protein): (RNAi) WBPaper00025054
- trpp-3 (Trafficking protein particle complex subunit 3 homolog): (RNAi) WBPaper00025054
- ucr-11 (Cytochrome b-c1 complex subunit 10): (RNAi) WBPaper00025054
- vha-10 (putative V-type proton ATPase subunit G): (RNAi) WBPaper00025054
- vha-11 (V-type proton ATPase subunit C): (RNAi) WBPaper00025054
- vha-12 (V-type proton ATPase subunit B 1): (RNAi) WBPaper00025054
- vha-14 (V-type proton ATPase subunit D): (RNAi) WBPaper00025054
- vha-17 (V-type proton ATPase subunit e): (RNAi) WBPaper00025054
- vha-19 (V-type proton ATPase subunit S1): (RNAi) WBPaper00025054
- vha-4 (V-type proton ATPase 21 kDa proteolipid subunit c''): (RNAi) WBPaper00025054
- vps-4 (vesicle-fusing ATPase): (RNAi) WBPaper00025054
- wee-1.3 (Membrane-associated tyrosine- and threonine-specific cdc2-inhibitory kinase wee-1.3): (RNAi) WBPaper00025054
- Y51A2A.4 (uncharacterized protein): (RNAi) WBPaper00025054
- Y51H7C.41 (Immediate early response 3-interacting protein 1): (RNAi) WBPaper00025054
- ykt-6 (synaptobrevin family protein): (RNAi) WBPaper00025054
- ZK686.3 (putative dolichyl-diphosphooligosaccharide--protein glycosyltransferase subunit 3): (RNAi) WBPaper00025054
